GO term: transcription factor TFIIF complex
Species: Candidozyma auris
Database: Gene Ontology annotations
Description: A general transcription initiation factor which in humans consists of a heterodimer of an alpha and a beta subunit. Helps recruit RNA polymerase II to the initiation complex and promotes translation elongation.
Identifier: GO:0005674
Parent terms: is a RNA polymerase II transcription regulator complex; part of RNA polymerase II, holoenzyme
Aspect: cellular component
Evidence codes: IEA electronic annotation

Genes annotated directly (1):
- CJI97_000142: part of, IEA
